Organism: Homo sapiens
Source: miEAA, NPInter mature

microRNAs (5):
hsa-miR-142-3p, hsa-miR-296-3p, hsa-miR-340-5p, hsa-miR-410-3p, hsa-miR-5590-3p

microRNA set: NONHSAG036759
